nuclear localization sequence binding (GO:0008139)
Danio rerio, FishEnrichr library GO Molecular Function 2018

Set type: genes annotated to a Gene Ontology molecular function

Genes (16):
ipo13b, ipo4, ipo5, kpna1, kpna5, kpna6, kpnb1, nup153, nup214, nup58, nup98, pom121, si:ch73-182a11, tnpo1, tnpo2a, tnpo3
